# nucleoside metabolic process

Organism: Arabidopsis thaliana
Source: Gene Ontology annotations
Aspect: biological process
Evidence codes: IEA electronic annotation; IGI genetic interaction

The chemical reactions and pathways involving a nucleoside, a nucleobase linked to either beta-D-ribofuranose (a ribonucleoside) or 2-deoxy-beta-D-ribofuranose, (a deoxyribonucleoside), e.g. adenosine, guanosine, inosine, cytidine, uridine and deoxyadenosine, deoxyguanosine, deoxycytidine and thymidine (= deoxythymidine).

Genes annotated directly (1):
- AT1G17160 (pfkB-like carbohydrate kinase family protein): acts upstream of or within, IGI with URH1 PMID:27601466

Genes annotated directly: involved in, IEA (5):
AT4G24340 AT4G24350 AT4G28940 AT4G34840 MTN1

Further genes annotated to more specific terms (38):
- NSH3 (inosine-uridine preferring nucleoside hydrolase family protein)
- AT4G29620 (Cytidine/deoxycytidylate deaminase family protein)
- RSW10 (Ribose 5-phosphate isomerase, type A protein)
- AT2G05830 (NagB/RpiA/CoA transferase-like superfamily protein)
- ADK1
- DIM1B (Ribosomal RNA adenine dimethylase family protein)
- ARD3 (acireductone dioxygenase 3)
- AT4G29650 (Cytidine/deoxycytidylate deaminase family protein)
- MTK (S-methyl-5-thioribose kinase)
- ARD4 (RmlC-like cupins superfamily protein)
- AT4G29640 (Cytidine/deoxycytidylate deaminase family protein)
- PEN3
- ATARD2 (RmlC-like cupins superfamily protein)
- URH1 (uridine-ribohydrolase 1)
- AT4G29570 (Cytidine/deoxycytidylate deaminase family protein)
- DUT1 (DUTP-PYROPHOSPHATASE-LIKE 1)
- TRM10
- AT5G28050 (Cytidine/deoxycytidylate deaminase family protein)
- URH2 (uridine-ribohydrolase 2)
- TRM11
- AT4G04880 (adenosine/AMP deaminase family protein)
- AT4G29630 (Cytidine/deoxycytidylate deaminase family protein)
- AT4G29600 (Cytidine/deoxycytidylate deaminase family protein)
- AT1G49350 (pfkB-like carbohydrate kinase family protein)
- CDA1 (cytidine deaminase 1)
- AT2G32150 (Haloacid dehalogenase-like hydrolase (HAD) superfamily protein)
- AT3G05300 (Cytidine/deoxycytidylate deaminase family protein)
- ARD1 (acireductone dioxygenase 1)
- AT4G29610 (Cytidine/deoxycytidylate deaminase family protein)
- AT5G53850 (haloacid dehalogenase-like hydrolase family protein)
- TRM82 (Transducin/WD40 repeat-like superfamily protein)
- HGPT (Hypoxanthine-guanine phosphoribosyltransferase)
- HOG1 (S-adenosyl-L-homocysteine hydrolase)
- SAHH2 (S-adenosyl-l-homocysteine (SAH) hydrolase 2)
- AT4G29580 (Cytidine/deoxycytidylate deaminase family protein)
- NSH4 (Inosine-uridine preferring nucleoside hydrolase family protein)
- ADK2 (adenosine kinase 2)
- ATB' GAMMA (Protein phosphatase 2A regulatory B subunit family protein)

Identifier: GO:0009116
Synonyms: nucleoside metabolism
Parent terms: is a nucleobase-containing small molecule metabolic process; is a carbohydrate derivative metabolic process
Child terms with annotated genes: pyrimidine nucleoside metabolic process (14); ribonucleoside metabolic process (36); 2'-deoxyribonucleoside metabolic process (11); nucleoside biosynthetic process (15); nucleoside catabolic process (17); purine nucleoside metabolic process (27)
